positive regulation of T cell mediated cytotoxicity
Rattus norvegicus, Gene Ontology annotations

Any process that activates or increases the frequency, rate or extent of T cell mediated cytotoxicity.

Identifier: GO:0001916
Synonyms: positive regulation of T cell mediated apoptosis; positive regulation of T cell mediated cell death; positive regulation of T cell mediated cell killing; positive regulation of T lymphocyte mediated cytotoxicity; positive regulation of T-cell mediated apoptosis; positive regulation of T-cell mediated cell death
Parent terms: is a positive regulation of leukocyte mediated cytotoxicity; is a regulation of T cell mediated cytotoxicity; is a positive regulation of T cell mediated immunity
Regulates: positively regulates T cell mediated cytotoxicity
Child terms with annotated genes: positive regulation of T cell mediated cytotoxicity directed against tumor cell target (4); susceptibility to T cell mediated cytotoxicity (2)
Aspect: biological process
Evidence codes: IBA biological aspect of ancestor; IDA direct assay; IEA electronic annotation; IMP mutant phenotype; ISO sequence orthology; ISS sequence or structural similarity

Genes annotated directly (12):
- B2m (beta-2 microglobulin): acts upstream of or within, ISO
- Cd1d1 (CD1d1 molecule): acts upstream of or within, ISO | involved in, IBA; IEA
- Fadd (Fas associated via death domain): involved in, ISS; IEA; ISO
- Hspa1a (heat shock protein family A (Hsp70) member 1A): involved in, IDA PMID:10679071
- Hspa1b (heat shock protein family A (Hsp70) member 1B): involved in, IDA PMID:10679071
- Hspa8 (heat shock protein family A (Hsp70) member 8): involved in, IMP PMID:8871636
- Il23a (interleukin 23 subunit alpha): involved in, IEA; ISO
- P2rx7 (purinergic receptor P2X 7): acts upstream of or within, ISO
- Ptprc (protein tyrosine phosphatase, receptor type, C): acts upstream of or within, ISO
- RT1-A1 (RT1 class Ia, locus A1): involved in, IDA PMID:11773898
- RT1-A2 (RT1 class Ia, locus A2): acts upstream of or within, ISO | involved in, IBA; ISO
- Tap2 (transporter 2, ATP binding cassette subfamily B member): acts upstream of or within, IDA PMID:1758495; ISO | involved in, IEA

Genes annotated directly: involved in, ISO (9):
Cyrib, Il12a, Il12b, RT1-CE16, RT1-CE5, RT1-Da, RT1-Db1, Stx7, Xcl1

Genes annotated directly: involved in, IBA (10):
RT1-M1-5, H60al, RT1-M6-2, H2-m10.6l, RT1-A, Raet1l, LOC120093164, Raet1ll1, Azgp1, RT1-M2

Further genes annotated to more specific terms (4):
Mr1, Nectin2, Pvr, Slc22a13
